Gene list: PMC5843664-41467 2018 3121 MOESM6 ESM.xlsx-T PX1 down-GeneSymbol
Species: Homo sapiens
Database: Enrichr library Rummagene signatures
Study: PMC5843664
Set type: gene sets mined from supplementary tables of open-access papers
Resource: https://rummagene.com/

Labelled down (13):
- CPA3 (carboxypeptidase A3)
- ABCA8 (ATP binding cassette subfamily A member 8)
- OLFML1 (olfactomedin like 1)
- SLC44A2 (solute carrier family 44 member 2 (CTL2 blood group))
- APOL1 (apolipoprotein L1)
- CMA1 (chymase 1)
- KRT20 (keratin 20)
- VSIG1 (V-set and immunoglobulin domain containing 1)
- FUT9 (fucosyltransferase 9)
- MUC6 (mucin 6, oligomeric mucus/gel-forming (gene/pseudogene))
- APOL2 (apolipoprotein L2)
- ARHGEF37 (Rho guanine nucleotide exchange factor 37)
- GLUL (glutamate-ammonia ligase)
